MP_PYELONEPHRITIS
Mus musculus, MSigDB 2026.2.Mm, Mammalian Phenotype Ontology

a diffuse pyogenic infection of the pelvis and parenchyma of the kidney; an ascending urinary tract infection that has reached the pyelum or pelvis of the kidney usually resulting from noncontagious bacterial infection of the bladder

Exact source: MP:0011403

Members (5):
Slc12a1, Aprt, Htr3a, Ptgs2, Car2
